Compound: N-Formyl-Met-Leu-Phe
Species: Homo sapiens
Database: DSigDB
Evidence: PubChem bioassay activity

Targets (1):
- CHRM5 (cholinergic receptor muscarinic 5)
